LY334370
Homo sapiens, DSigDB

Evidence: Therapeutic Target Database

Inhibitor (4):
HTR1F HTR1B HTR1A HTR1D
